protein insertion into ER membrane
Homo sapiens, Harmonizome dataset GO Biological Process Annotations 2025

The process that results in incorporation of a protein into an endoplasmic reticulum (ER) membrane. It depends on specific topogenic sequences of amino acids that ensure that a protein acquires the proper orientation during its insertion into the ER membrane. (Gene Ontology, GO_0045048)

Link: http://amigo.geneontology.org/amigo/term/GO:0045048
Set type: biological process
Association: gene-biological process associations from curated gene annotations
Measurement: association by literature curation

Genes (31):
- SEC61A1 (SEC61 translocon subunit alpha 1)
- NOMO3 (NODAL modulator 3)
- GET4 (guided entry of tail-anchored proteins factor 4)
- TRAM2 (translocation associated membrane protein 2)
- NCLN (nicalin)
- BAG6 (BAG cochaperone 6)
- WNK1 (WNK lysine deficient protein kinase 1)
- GET3 (guided entry of tail-anchored proteins factor 3, ATPase)
- EMC7 (ER membrane protein complex subunit 7)
- EMC8 (ER membrane protein complex subunit 8)
- MMGT1 (membrane magnesium transporter 1)
- EMC9 (ER membrane protein complex subunit 9)
- NOMO2 (NODAL modulator 2)
- GET1 (guided entry of tail-anchored proteins factor 1)
- EMC6 (ER membrane protein complex subunit 6)
- WDR83OS (WD repeat domain 83 opposite strand)
- CAMLG (calcium modulating ligand)
- NOMO1 (NODAL modulator 1)
- CCDC47 (coiled-coil domain containing 47)
- TMEM147 (transmembrane protein 147)
- SGTA (small glutamine rich tetratricopeptide repeat co-chaperone alpha)
- EMC4 (ER membrane protein complex subunit 4)
- TRAM1 (translocation associated membrane protein 1)
- TRAM1L1 (translocation associated membrane protein 1 like 1)
- TMCO1 (transmembrane and coiled-coil domains 1)
- RAB5IF (RAB5 interacting factor)
- EMC10 (ER membrane protein complex subunit 10)
- EMC3 (ER membrane protein complex subunit 3)
- EMC2 (ER membrane protein complex subunit 2)
- EMC1 (ER membrane protein complex subunit 1)
- UBL4A (ubiquitin like 4A)
